Organism: Mus musculus (genes given as human orthologs)
Source: Harmonizome dataset Allen Brain Atlas Adult Mouse Brain Tissue Gene Expression Profiles
Set type: tissue
Association: gene-tissue associations by differential expression of gene across tissues
Measurement: gene expression by in situ hybridization

High expression (782):
MOCOS, ABCB10, NOPCHAP1, GPR39, SLC10A1, HAS1, BRME1, ERBIN, SMC1A, N4BP3, ESRRB, ANKRD22, SPRY4, PDE6H, AGTR2, TAF7L, ESRRG, CIMIP4, DNAAF19, NUP37, TTC39B, NPRL3, RAD23A, CATSPER2, XPO4,
RHOT1, BPHL, LOC100132146, ARG2, DDX1, UACA, MECR, ZNF585A, ATF1, FGF18, NOP10, ACSL6, VWC2, OOSP2, HECTD1, NR0B2, RUVBL1, FBXO40, HCFC1R1, TMEM184C, INO80C, MARK1, CDK8, DGLUCY, RFT1,
CYB561A3, PKLR, PBX1, NDUFB6, FAM91A1, PDE12, RIIAD1, SLC25A46, CEP295, CHST2, CHCHD7, TIMM8A, OGDHL, CLDN14, FAM78A, ITGB1BP2, MSANTD4, TDRP, ZFP62, STK24, HAS3, AOC2, TRIM14, PROX2, RCBTB1,
LRIF1, SLC36A1, C6orf47, CPEB3, WDR59, DOK3, TMEM202, SACM1L, IGF2R, PCDHGB2, MRPL34, UNC13D, FBXO24, TUFM, FITM2, ASXL1, PDCD10, FRAT2, SPIRE2, FMC1, ZCWPW2, SIRT2, S100A14, CNOT11, MRPS18A,
RHOQ, C5orf47, RAD21, GTPBP8, BNC2, SERPINA9, HCCS, YIF1A, ANKRD9, LRRC1, GRSF1, RENBP, LRIG2, FCGBP, CABYR, MRM1, ST8SIA1, ABCG1, GP2, MON1A, SPAG9, ARL13A, IL40, BPIFB2, ST3GAL6,
HMBOX1, ACOT13, KIFC3, CEP43, GANC, FGF1, CLCA4, PUS7L, RRN3, TMEM230, METTL16, TPCN1, OFD1, GOLIM4, UBE2C, CHP2, ITGB3BP, C14orf39, FKBP7, DIP2A, ACYP2, NDUFB3, ARFIP1, CABLES2, SIAE,
MAP7, BOLA3, SNRNP25, SEC14L3, RINT1, HEATR5B, CCDC120, DHRS13, ATP1A4, SLC16A1, MPC2, DOCK9, GBGT1, ERBB3, ZNF397, BLM, PAN2, FCMR, SLC16A8, PPP2R5B, PTRH1, PIDD1, THNSL1, ZFYVE9, TEN1,
TXN, PRKAG1, UFM1, VAX2, PLEKHO1, LRFN4, PTGFR, SAXO6, VGLL1, UGT8, POM121L2, CETN2, UBTD1, IL12RB2, PABPC1L, PC, INHBB, IFT20, SELENOI, MGAT3, ADAMTS4, RHBG, TRIM45, CYP4A11, CFAP107,
KANK4, ELOVL5, RNF34, SLC30A5, TNFSF13B, TRMT2B, LAMTOR3, TDP2, MFAP3L, MAP7D1, S1PR2, TACR2, CAD, TSEN54, SPATA32, GLUL, LTBP3, GPR68, NKAPL, MOB1B, SPOP, SPATA6, F5, MIGA1, PITRM1,
FOXF1, FAM221B, CD2AP, B9D1, PGM3, CLIC3, ESRP2, KCNJ10, SERPINI2, SPMIP3, CNOT2, H2AJ, OR8I2, SMAD7, VEGFD, KCNJ11, TPRA1, NOG, KAZALD1, PLAAT1, TAF1C, SPATA22, IL12B, COQ10A, STK35,
NECTIN4, ECHS1, SAT1, RFTN2, CCR7, KCNG4, ABCC10, TATDN3, NDUFA3, NCAPD2, ZCCHC2, CTNNBIP1, ACOX2, CAPN2, BANF1, ARHGEF39, CCR1, WTAP, ZNF454, RNF146, DPYSL3, ACADSB, TRAF3IP3, WARS1, PCDHGB5,
CCDC14, MED20, TMEM256, GSKIP, PIGM, F9, GFER, RNF19A, CD164L2, CCDC85B, ZDHHC3, ABCA5, PARM1, ACSL5, SELENOP, CFAP263, RAP1GAP2, VIPAS39, PLCH2, DARS1, STX8, TMEM185A, OGG1, APOO, NDUFA1,
EFCAB14, CHGB, LRRC20, GBF1, AOAH, FUNDC2, COG7, ARMH4, MCOLN1, NIPAL1, DBI, PRMT3, DDA1, PVALB, ANKS1A, ANKRD53, ZFP36L2, GOLPH3, MPC1, PHACTR4, GAS2, NXPH4, PRDX5, TCHP, PCYOX1L,
KIF3A, NAXE, PHACTR3, GNPDA1, C3orf62, CNTFR, S100A1, ZUP1, PACSIN2, SLC60A2, OR1M1, ATN1, HMGXB4, RILP, NRSN1, DTNA, CDK12, TREML2, OARD1, FAM161B, CCDC102A, GLI2, HSD17B1, PCYT1A, AP5S1,
DDX17, COG6, ANKFN1, TAF12, FBXL15, ENPEP, STARD9, PCGF3, RBAK, GLTPD2, GPX4, DDO, EPM2A, FHAD1, PRKAA1, NR6A1, PPP1R14B, KCNC1, ANKRD34B, INTS15, CA2, PDCD11, CHTF18, CCDC126, PNPLA3,
VEGFA, NMUR1, IKBKG, MYO6, FBXL9P, ATG2A, RRAGB, NABP1, SLC25A33, CHPF, VWA8, TEX264, AKTIP, TFEB, TRIM47, KIF6, DRC5, WDR35, RSL1D1, AP1M1, DOK1, SPATC1, ANO10, SAMD10, PALS1,
HSDL1, KLF3, THOC7, CSAD, PCDHB11, PRKX, VPS9D1, ATXN7, MPP3, CENPL, HNF1A, PPP2R2D, TCAP, TMEM151B, HHATL, CROT, DELE1, SCNM1, ASPRV1, ZNF707, IQSEC1, MVB12A, PDHX, TMEM127, OR4E2,
ELOVL7, NEK4, EPHA2, MIPOL1, PGAP6, LARGE2, GSX2, FABP2, OLFM4, INTS2, COL18A1, CERK, IFNGR1, KYAT3, IL17RE, PNPLA7, GIT2, AP5Z1, SKIC2, PARD6A, SALL2, RGS13, ADGRA3, DMRT2, CYTH1,
TRIM71, PSME3, FNBP1, INPP5E, TOMM40L, SLC6A17, VEGFC, LHFPL3, HEY2, ZNF787, LRRC59, ZBBX, NUDT12, RBPJ, LYPLA1, SPRY3, SPACA9, OTC, MRPL3, APOL2, GP1BA, PPIG, MMP20, SLC26A1, MEDAG,
RPS6KA1, GPR18, SUGT1, TSC22D3, RRP1B, CBX2, BIRC7, TSEN15, APPL2, CACNG7, CFD, CHN2, PIGX, GSPT1, SLC25A30, C1QBP, NOL8, PRRG2, ZNF8, DNAJC12, SLC25A13, ST3GAL2, INPP5B, THAP12, ODF2,
ZFAND1, LMTK1, WASF3, MFAP4, PLAA, WWOX, ACOT2, SF3B4, APOBEC2, VGLL3, CIDEC, RAB38, CARD9, CABP7, MMP24, PLEKHG6, DHRS1, DPF3, RLIM, PIEZO1, ATP5F1C, RABEP1, NUP153, DIDO1, RPF1,
GLP2R, SH2B1, ITPR2, SCO1, UBL3, TRNP1, XAB2, CGRRF1, RTP1, GCAT, KLHL38, LYPD4, TTLL5, MRPL16, CFAP96, RNF112, CD37, IRS2, CCPG1, ACSL4, MAX, DDT, STEAP2, TGFBRAP1, DNAJC18,
EXPH5, SIX2, TSNAXIP1, ST8SIA5, KCNK6, ENPP6, SHLD2, POLRMT, ZBTB26, SPATC1L, SUN3, QRSL1, THOC1, TRMT13, ACTR6, WDR44, CBLN1, ZPBP, LRRCC1, PHLDB1, PJVK, HADHB, HIGD1B, LRRC10B, B3GNT4,
CWF19L2, MTRFR, TSFM, YOD1, TCAIM, NOM1, ALS2, LOC101928991, EXOC2, MRPL13, DUSP5, MARVELD3, SHROOM4, JADE3, ICE2, SUSD1, RIBC1, C18orf32, MANEA, ACVRL1, BTBD2, CLTB, ZNF212, WSCD1, CCNI,
RNF133, SPP1, COX6A1, ASTN2, PAQR4, PDGFB, GLS2, TIGAR, ZBTB44, ZKSCAN2, RALGPS1, TBC1D9, NDUFS6, CADM3, SLC12A2, CKM, TTC23, IFNB1, DMRTC2, SNRK, TTYH2, PTCHD4, LRRC75B, MTCH2, ASPH,
DNMBP, ZNF638, NOP14, THSD7A, PID1, PCOLCE2, CORO2B, C8orf82, KCNK13, MAGEA10, NREP, KLK6, GPR119, CHD7, ZBTB37, MSH4, ORAI3, NUMB, NAT10, H1-0, PFKFB3, GLUD1, ALG1, C9orf50, PTGDS,
ADAP2, EAF1, PSPC1, AZIN2, LRRC30, STK36, SLC45A4, MTCL1, CA14, FADS6, KCTD9, PEDS1, MED21, PLEKHH1, NDUFB2, ATP6V1G3, CPM, ZKSCAN1, HINFP, MYO1D, NEUROD1, LRRC14, SFMBT2, KNDC1, SOCS4,
GNE, HNRNPH2, RASSF4, SPESP1, ANAPC11, ARL6IP6, PIP4P2, HOXD8, CEP295NL, KIAA1614, SDCBP, LTB, FAM111A, SLC35B4, IRAG2, MGAT5, POLR2J, EXTL2, LETM1, IQCF5, UQCRHL, KLC4, SLC9D1, CMC1, CDS1,
USP36, ASTE1, GPAT3, SHMT2, KLF11, HSD17B12, PCGF5, MUC5B, DMC1, TLCD3B, ORC3, PPP3CC, ERAL1, LAMTOR2, PROSER1, ZFTRAF1, CLEC14A, TM6SF1, ZNF219, TMEM174, SHISAL2B, CITED1, PLEKHM2, FASTKD2, PAX5,
ZNF558, SLC38A1, MZT1, F2RL3, BEST1, OLIG2, KRT222, TSLIG1, FAAP20, SLC38A9, TMEM267, NDUFAF5, NDRG1, COMMD7, TREH, ECI2, RHOBTB1, PAXBP1, CCL20, POU4F2, IFFO1, ANK1, FAM3B, ADSS1, MAD2L1BP,
CEP76, STPG3, ZNF526, HOXA5, SERPINF1, FOXP3, ACTRT2, ANKRD16, C1orf116, ATAD2B, MICU3, MLPH, ANXA6, PARPBP, PES1, EIF5A2, DIPK1B, ZNF12, CCDC186, CDK6, ETHE1, PLA2G7, RASGRP4, TAMM41, TRAK1,
TMBIM1, ZYX, RNF19B, ARL3, ACSS2, CDH15, GEMIN7

Low expression (651):
TGFB1I1 CASD1 BDNF VKORC1 VPS11 IL36R EIF4ENIF1 MIOS HSF2 TRPC4 GNG2 FANCL SCN3B FBXL16 SLC44A3 CDH13 PDE4B P2RY12 PRG2 AP2A2 TLR9 LRATD1 MYOCD IGSF1 ABCB7
CD300LD PCDH18 ATF7 KCNA5 CD19 ZMYM3 EHD2 NME3 KEL S100A10 CNGA4 PTH2R ARHGAP4 GALNT14 GRM7 NPY1R PYGM TNFSF13 DISP3 CERS5 AHRR RXFP3 COMMD10 DCAF7 TTC14
EPCAM DKK3 SINHCAF TRPV1 LRRC10 RNASE2 ARL6 CNTN4 EGR1 CCDC83 CNTN5 PGAP1 SLC8A1 STX1A PCDHA1 CACNA1E RASGRP2 WDR74 BRINP3 ATOH8 HNRNPD HTR1A ILKAP OTULINL NECTIN3
SUPT6H KIF15 TIMP2 PRKAR2B CRH SYNPR PTRH2 SLPI S100A6 DMWD RFC3 BSPRY GSTO2 MED7 CWH43 CHAC1 FXYD7 ALDOB HMBS SEMA5A PAXX FBXL6 DPF1 HTR2A C1S
TLR2 VWA5A PDLIM7 CALHM5 LRRC45 EEF1B2 RCC1L KCNQ5 SLC14A2 ARNT ZNRF1 CISH YY1 FMO1 NPAS1 FOSL2 SSPN RPS27L SHISA9 CPNE5 PRKACB CDRT4 ERC2 NUCB2 PRRC2B
ANO2 TENT2 CDH11 PEX12 USP19 SIDT1 ACP2 UTP4 HNMT NUP58 CDC25C KCNK2 INPPL1 LCTL NADSYN1 SLTM PDE1A AVPR1A PCDHA9 AARSD1 NPY PPP1R14C CCDC15 CXADR SENP7
PLEKHM1 LHFPL2 FAH ARF3 RPL3L CDC14B KAT8 SMAD5 NCK2 LGALS12 RNF186 CNTNAP3 CCN3 HYAL1 ZDHHC2 CADM1 RAD54L RYBP IFT56 CD163 LTF PPP6C RLBP1 ARF6 FERMT2
WFDC9 KDF1 CHD1L CHAC2 UBE2K PTPN1 HPCA IL1RAPL1 AWAT2 LRTM1 MYCBPAP SATB1 TMEM45B HAND1 BCL11A MMP16 SH3PXD2B CHUK FBLIM1 MED1 ARHGDIA TEX36 COL25A1 GP1BB CBX5
SNAI3 TMLHE CRYL1 REST PSMB8 OPRM1 TRIM39 GPR85 TSEN34 ENTPD1 B3GALNT1 TRIM27 DMTF1 PARVG TIPE3 TWIST2 CD180 MEI4 SRSF3 THNSL2 CAPN13 LAT2 RAB3B FNDC3A SEC61B
CHRM4 MAP1S BTBD16 LY6H PSME1 ITGA11 SLC35F5 MBD3L1 PPP1R9A ASIC2 CHRNA2 GFRA3 SEMA3D ASB15 KRT17 EYA2 MTMR10 ZNF250 SYN2 SBF2 GPC3 IFT27 RPAP3 PSAPL1 CHMP2A
PMS1 CAMK2A PCDHGA12 UNC13A USP12 POLR1G UGGT2 AURKA EPB41L4B LSM12 VSIR SFRP4 MTARC2 NHERF4 GRIK1 CBLN2 CIMAP1A ANPEP SPCS2 RSU1 SAG PPP1CA LSM6 MBL2 SLC50A1
GALNTL6 SREBF2 RALBP1 GPRASP3 RPL30 DLX6 ADCYAP1 SRSF2 SNCA VPS54 PTPRH USP11 LIX1 DGKB PER1 GABRA4 NPHP1 THUMPD1 ALKBH3 FCGR2B FZD2 PABPN1 F2RL2 ERP44 BCL3
UTP18 PCDHA3 ASTN1 ARHGAP19 RNASE9 ADCY6 MSR1 HERC1 GPER1 CCDC117 BORCS5 CD1D TRAK2 GPR153 SLC35F2 HPRT1 GABPA SUSD2 ATG9B XRCC3 GADL1 CPNE4 THBS3 HOOK1 ARPC3
DDX39B TGFB1 FHL5 SLC26A8 BCL11B ATP8A1 SSR2 SRMS PELI1 ATP1B4 ALDH3B1 ASB4 CA3 AGR2 DDR2 PCDHA11 MOSPD3 FAM53A SP4 LYPD1 NYX CHSY1 MTHFR ACTN1 GPR19
NTSR1 MARVELD1 PCDHGA11 CAPZA3 LPL MTERF4 PTPRN MCFD2 LRATD2 ASNSD1 TMEM9 CPLANE1 CDC14A MSLN CSN3 SLC25A35 SETD1A UBE2T NR4A1 KLK5 OPN1LW PCDHA5 TRIM21 LINGO2 SPRED3
RNF144A ZDBF2 RNF151 LRRC42 VDR CMTR1 MEGF6 LCA5 IRGC CCNE2 USP21 CHRM1 TRA2B FBXO45 BAIAP3 SPAG11B CNIH3 MYO3B SMC5 PLGRKT BPIFB4 RPS25 CARTPT MYOZ1 CRABP2
DSC2 CHMP6 AFF4 MBOAT7 CACNA2D1 BMP3 C2orf76 PCDHA4 ARPC1B SGCE RDH10 SAMSN1 TMPRSS7 TCTN3 PPP1R1A BMP2 RBBP9 SPIDR MUC15 PRPH2 MTIF2 FOXA1 LRFN5 GJB4 PEG10
RRAS2 C1D OR4M1 CYP4F22 SPACA3 DBR1 KDM5A COPZ1 SLC12A7 GNG12 KCNJ2 VGF ST14 DSG4 NCOA5 UGT2B17 PTGS1 OR51F2 CRTAC1 LYPD3 CYRIA NFKB2 CNN2 RIPPLY3 C3AR1
KAT7 USHBP1 PRKAG2 PTX3 MARCHF7 PFDN5 GNB2 F10 N4BP1 VN1R4 GFPT2 KCNH3 PCDHA12 BRD3 GNAI2 IFT74 IP6K2 TMEM79 DPAGT1 UTP15 SEMA3C CTXN2 SAA2-SAA4 LZTS3 ZMYM5
NEDD9 C11orf24 KCTD4 ALPG SLC33A2 EGFL7 EXD2 HLA-DQA1 OR2T1 GPI DAPK1 KCNJ6 NIN OCIAD2 NANS C19orf44 ZNF334 TAPBPL MRPL50 PPIH ICA1L EPN2 PLEKHA2 PAK3 NAB2
PAMR1 LMO1 C19orf53 SPATA16 PTP4A3 FUCA2 GTF3A CDC42EP2 ABCC12 RAB9A MYO1B ATP2B1 CNMD DONSON FOXL1 PLB1 SMURF1 LRRC25 FBXL19 LZIC CDKN2C ARPP21 ASXL3 SNU13 SLC47A1
WT1 CLEC1B FREM2 KLK9 ZAP70 NDC1 KEAP1 TMOD3 MICU2 SLX9 CAPN6 AMPD3 DHX30 CENPM STYXL2 SLC29A1 PLPP2 AQP8 PRR12 PTPRT SNCAIP KCNIP1 TRHR SERPINB13 RCN1
TMED3 MFSD2A YIPF5 ZNF263 TP53 MAK MACIR BET1 PSD ERP27 NAA16 CYB5A C12orf57 MPZL2 SORCS3 LMLN PITPNM2 SELL RSBN1L NOS3 MICOS10 SEC13 RTL5 FOXJ2 JCAD
FRAT1 MSL3 KCNT2 HEPHL1 ADARB2 DYNLL1 CYP3A5 NECAB2 POLD1 ZFP36 IST1 TMEM248 HPCAL4 SLC35A1 CHRNA5 CTTNBP2NL ADCY7 PGRMC1 COPZ2 IL21 CYB561D2 TMEM50A CCNB3 CYP7B1 COL6A2
MZT2A SPRN FBXO25 P2RY10 ANXA13 C18ORF21 PQBP1 SEMA4F ZMYND15 ANKRD10 TMEM40 RAB17 DDOST CAPS2 SOX12 GALNS XIRP2 UHRF1 SFXN2 IL4 L1CAM DLGAP4 PTPRO TMC1 LMAN1L
STC1 CPNE8 FLRT1 TRIM44 TMEM138 IPO9 RSPO2 FBP1 PLD3 PCDHA10 GPT2 NRP1 B4GALT3 FCER2 ARVCF IQCK PRELID1 EDN2 CLSPN GPS1 PRICKLE2 ADGRB3 GNB1L WNT8A B3GNT1
SAMD4B

Gene list: intermediate (interpositus) cerebellar nucleus
